Organism: Mus musculus
Source: miEAA, miRWalk GO mature

microRNAs (13):
- mmu-miR-9-5p
- mmu-miR-340-5p
- mmu-miR-1a-3p
- mmu-miR-324-3p
- mmu-miR-124-3p
- mmu-miR-758-3p
- mmu-miR-26a-5p
- mmu-miR-301b-3p
- mmu-let-7b-5p
- mmu-miR-133a-3p
- mmu-miR-7b-5p
- mmu-miR-297a-5p
- mmu-miR-181b-5p

microRNA set: GO0030742 gtp dependent protein binding
